Organism: Mus musculus
Source: RegNetwork

Targets (2):
Nkx2-1, Sp8

Regulator: Gsx2 (GS homeobox 2)
